Organism: Homo sapiens
Source: Enrichr library CellMarker Augmented 2021
Set type: marker genes of a cell type
Resource: http://biocc.hrbmu.edu.cn/CellMarker/

Genes (14):
- ABCB1 (ATP binding cassette subfamily B member 1)
- CAPG (capping actin protein, gelsolin like)
- CD3D (CD3 delta subunit of T-cell receptor complex)
- CD3E (CD3 epsilon subunit of T-cell receptor complex)
- CD3G (CD3 gamma subunit of T-cell receptor complex)
- CD4 (CD4 molecule)
- CD69 (CD69 molecule)
- DPP4 (dipeptidyl peptidase 4)
- DUSP1 (dual specificity phosphatase 1)
- GZMK (granzyme K)
- IFNGR1 (interferon gamma receptor 1)
- PARP8 (poly(ADP-ribose) polymerase family member 8)
- PVRIG (PVR related immunoglobulin domain containing)
- SLC4A10 (solute carrier family 4 member 10)

Set: T Helper cell:Liver
